# M1 macrophage, Soft tissue, Undifferentiated pleomorphic sarcoma

Organism: Homo sapiens
Source: CellMarker 2.0
Tissue: Soft tissue
Condition: Undifferentiated pleomorphic sarcoma

Marker genes (1):
- CD68 (CD68 molecule): experiment (PMID 33254023)

Cell Ontology: CL:0000863
Papers: High throughput profiling of undifferentiated pleomorphic sarcomas identifies two main subgroups with distinct immune profile, clinical outcome and sensitivity to targeted therapies. EBioMedicine 2020 (PMID 33254023)
